microRNA set: RP11-181G12.2
Species: Homo sapiens
Database: miEAA, NPInter mature

microRNAs (1):
- hsa-miR-106a-3p
